# intermediate filament (GO:0005882)

Organism: Caenorhabditis elegans
Source: WormEnrichr library GO Cellular Component AutoRIF Predicted zscore
Set type: genes predicted for the term from their co-expression with genes already linked to it

Genes (200):
ace-2, acn-1, acy-3, ajm-1, alg-1, alp-1, ampd-1, apa-2, atgp-1, B0198.3, bam-2, bar-1, blmp-1, C01B10.11, C05D10.4, C11E4.6, C14B9.2, C14H10.3, C18B2.5, C34F6.10, cdh-1, cdh-9, ceh-18, clc-8, cor-1,
cpna-1, cst-2, ctsa-2, dapk-1, deb-1, dec-7, dep-1, dlk-1, dnbp-1, dre-1, dyc-1, dys-1, eat-17, eef-1A.2, egl-15, egl-19, egl-44, egl-8, emb-9, ephx-1, eps-8, exc-5, exc-7, F07A11.4, F10G8.8,
F13D2.1, F14B8.5, F21C10.7, F36G3.1, F42C5.9, F43B10.1, F54D1.6, F55H12.3, fbl-1, fdgt-1, fln-2, frm-3, frm-5.1, frm-7, fut-8, gei-1, gid-2, gldi-9, gly-6, gon-1, grh-1, hda-4, hif-1, hir-1, hlb-1,
hum-4, hum-6, ifb-1, ifb-2, ifd-1, ifo-1, ifp-1, inx-1, inx-13, inx-16, inx-5, itx-1, jac-1, jph-1, K09A9.6, K09F5.6, kcc-2, ketn-1, kin-2, kin-29, kin-36, klp-3, klp-4, lec-3, let-2,
let-805, lev-10, lev-11, lim-8, lin-14, ltd-1, maph-1.1, mbl-1, mca-2, mca-3, mct-4, mig-6, mlk-1, mrp-1, mup-2, mup-4, mxt-1, myo-3, ncx-2, nep-17, nep-2, nep-22, nhl-1, nhr-3, nhr-41,
nid-1, nkb-1, nkb-3, nrfl-1, oac-46, pan-1, par-1, pat-12, pat-2, pat-4, pept-1, pes-7, plc-1, plx-2, prmn-1, ptc-3, ptp-1, R03H10.2, rbc-1, rig-3, rig-6, rrc-1, sem-4, set-30, shn-1,
slo-1, sma-5, sma-9, smp-2, soc-2, sorb-1, spc-1, spv-1, sup-37, syg-1, T04B8.5, T19D12.1, T21B6.3, T23F2.2, T28D6.4, tag-278, tag-343, tax-6, tln-1, tmc-2, tmem-24, tns-1, tpa-1, trak-1, tsp-14,
tub-2, uig-1, unc-112, unc-116, unc-36, unc-44, unc-52, unc-53, unc-68, unc-70, unc-73, unc-82, unc-83, vab-10, vab-19, vha-11, vha-15, vha-5, W05F2.4, wdr-62, Y64G10A.7, Y65B4BL.1, ZC190.4, zfh-2, zoo-1
